Organism: Caenorhabditis elegans
Source: Alliance of Genome Resources disease annotations
Evidence codes: IEA electronic annotation

Associated genes (1):
- prmn-1 (PRoMiNin (5-transmembrane domain glycoprotein) homolog): implicated via orthology, IEA based on PROM1 (Hsa)

Disease: cone-rod dystrophy 12
A cone-rod dystrophy that has material basis in homozygous or heterozygous mutation in the PROM1 gene on chromosome 4p15.
Identifier: DOID:0111019
Synonyms: CORD12
Parent terms: is a cone-rod dystrophy
